Organism: Homo sapiens
Source: Enrichr library Jensen TISSUES
Set type: genes or proteins expressed in a tissue or cell type
Resource: http://tissues.jensenlab.org/

Genes (36):
ADGRL1, ADGRL2, APRT, CD46, DHFR, EPO, ERCC2, ERCC4, FSHR, FURIN, FUT8, GP1BA, GP1BB, HPRT1, HSPA5, IGF1, INS, IRS1, KCNE1, KCNH2, KCNQ1, KCNQ2, LARS2, MGAT1, OPCML,
PEX2, PEX5, PEX6, SCARB1, SLC35A1, ST6GAL1, TF, TSHR, WDTC1, XRCC1, XRCC5

Gene list: Ovary_cell_line
